Gene list: MP_ABNORMAL_COMPACT_BONE_LAMELLAR_STRUCTURE
Species: Mus musculus
Database: MSigDB 2026.2.Mm, Mammalian Phenotype Ontology
Description: any structural anomaly of the concentric layers of calcified matrix interspersed with osteocytes lodged in lacunae between the lamellae that comprise the cylindrical osteons
Exact source: MP:0010970

Members (5):
- Col1a1 (collagen, type I, alpha 1)
- Col1a2 (collagen, type I, alpha 2)
- Csf1r (colony stimulating factor 1 receptor)
- Fgfr3 (fibroblast growth factor receptor 3)
- Igf2 (insulin-like growth factor 2)
